KRT33B (Homo sapiens): relations recorded in MSigDB transcription factor motif sets

KRT33B has its expression controlled by LEF1; MAFG; NFE2L1; NFE2L2.